Gene set: Toxocariasis
Species: Homo sapiens
Database: Enrichr library Rare Diseases AutoRIF Gene Lists
Set type: genes associated with a disease
Resource: https://amp.pharm.mssm.edu/geneshot/

Genes (112):
- ABO (ABO, alpha 1-3-N-acetylgalactosaminyltransferase and alpha 1-3-galactosyltransferase)
- ACE (angiotensin I converting enzyme)
- ACR (acrosin)
- ADAMTS13 (ADAM metallopeptidase with thrombospondin type 1 motif 13)
- ADM (adrenomedullin)
- AFM (afamin)
- AFP (alpha fetoprotein)
- AHR (aryl hydrocarbon receptor)
- AMT (aminomethyltransferase)
- ANG (angiogenin)
- AQP4 (aquaporin 4)
- ARC (activity regulated cytoskeleton associated protein)
- ATM (ATM serine/threonine kinase)
- BCR (BCR activator of RhoGEF and GTPase)
- BID (BH3 interacting domain death agonist)
- BIK (BCL2 interacting killer)
- BOLL (boule RNA binding protein)
- C3 (complement C3)
- C5 (complement C5)
- C6 (complement C6)
- CAD (carbamoyl-phosphate synthetase 2, aspartate transcarbamylase, and dihydroorotase)
- CASP3 (caspase 3)
- CASP8 (caspase 8)
- CBS (cystathionine beta-synthase)
- CCL11 (C-C motif chemokine ligand 11)
- CCL5 (C-C motif chemokine ligand 5)
- CD2 (CD2 molecule)
- CD4 (CD4 molecule)
- CFP (complement factor properdin)
- CIC (capicua transcriptional repressor)
- CLC (Charcot-Leyden crystal galectin)
- CLDN5 (claudin 5)
- CNP (2',3'-cyclic nucleotide 3' phosphodiesterase)
- CTSL (cathepsin L)
- CXCL1 (C-X-C motif chemokine ligand 1)
- DAO (D-amino acid oxidase)
- DPT (dermatopontin)
- EDA (ectodysplasin A)
- ELN (elastin)
- EPC1 (enhancer of polycomb 1)
- EPO (erythropoietin)
- ERG (ETS transcription factor ERG)
- F2 (coagulation factor II, thrombin)
- F3 (coagulation factor III, tissue factor)
- F5 (coagulation factor V)
- FBLN5 (fibulin 5)
- FEV (FEV transcription factor, ETS family member)
- FOXP3 (forkhead box P3)
- FST (follistatin)
- GALE (UDP-galactose-4-epimerase)
- GAN (gigaxonin)
- GFAP (glial fibrillary acidic protein)
- HLA-B (major histocompatibility complex, class I, B)
- HP (haptoglobin)
- ICAM1 (intercellular adhesion molecule 1)
- IL10 (interleukin 10)
- IL17C (interleukin 17C)
- IL4 (interleukin 4)
- INS (insulin)
- ITCH (itchy E3 ubiquitin protein ligase)
- KIT (KIT proto-oncogene, receptor tyrosine kinase)
- KY (kyphoscoliosis peptidase)
- LTB (lymphotoxin beta)
- LUM (lumican)
- MAG (myelin associated glycoprotein)
- MAK (male germ cell associated kinase)
- MAL (mal, T cell differentiation protein (MAL blood group))
- MARS1 (methionyl-tRNA synthetase 1)
- MBP (myelin basic protein)
- MIF (macrophage migration inhibitory factor)
- MLN (motilin)
- MOG (myelin oligodendrocyte glycoprotein)
- MOK (MOK protein kinase)
- MPG (N-methylpurine DNA glycosylase)
- MPO (myeloperoxidase)
- MTOR (mechanistic target of rapamycin kinase)
- NOS2 (nitric oxide synthase 2)
- OLIG2 (oligodendrocyte transcription factor 2)
- PALM (paralemmin)
- PEAK1 (pseudopodium enriched atypical kinase 1)
- PIP (prolactin induced protein)
- PLN (phospholamban)
- PLP1 (proteolipid protein 1)
- POLE (DNA polymerase epsilon, catalytic subunit)
- POLI (DNA polymerase iota)
- PREP (prolyl endopeptidase)
- PRKN (parkin RBR E3 ubiquitin protein ligase)
- PRL (prolactin)
- RAN (RAN, member RAS oncogene family)
- RIDA (reactive intermediate imine deaminase A)
- RLF (RLF zinc finger)
- RNASE3 (ribonuclease A family member 3)
- RPE (ribulose-5-phosphate-3-epimerase)
- S100B (S100 calcium binding protein B)
- SAG (S-antigen visual arrestin)
- SIX6 (SIX homeobox 6)
- SP2 (Sp2 transcription factor)
- SRI (sorcin)
- STAR (steroidogenic acute regulatory protein)
- STAT6 (signal transducer and activator of transcription 6)
- STH (saitohin)
- TANK (TRAF family member associated NFKB activator)
- TAT (tyrosine aminotransferase)
- TES (testin LIM domain protein)
- TG (thyroglobulin)
- TGFB1 (transforming growth factor beta 1)
- TLE5 (TLE family member 5, transcriptional modulator)
- TNF (tumor necrosis factor)
- TSLP (thymic stromal lymphopoietin)
- TTPA (alpha tocopherol transfer protein)
- VIP (vasoactive intestinal peptide)
- VIT (vitrin)
